# CXXC5 (CXXC finger protein 5)

Organism: Homo sapiens
Source: ChEA3 tissue library, innate immunity
Content: genes co-expressed with the factor in samples of this tissue

Co-expressed genes (300):
IER5L EEPD1 PRELID3A P2RY11 ABHD17A TPBGL FAM20C PITHD1 SMAD6 SH3GL1 PPP1R37 SH3TC1 LMNA PHC2 C3orf62 SSBP4 HOMER3 BIN1 VEGFB CLN8 SRRM3 KREMEN2 FAM151A FAM78A TNFRSF12A
PLA2G15 RASAL1 BAIAP2 ARMC9 HS3ST1 SNAI3 HPCAL1 LZTS2 STX1A PWWP2B MAP1S SYT6 AGAP3 LYL1 PLEKHO2 UBTD1 TMEM51 NAB2 ZNF768 ENG PHF23 TREML1 EPHB2 ABI3 TRIM47
TFEB LRFN4 HCN2 ABHD12 TPD52L2 CAMKK1 BBS5 PHETA1 SLC2A8 DNASE2 TWF2 LYPLA2 CERK LMTK1 ZNF219 SHB EPN1 AC090505.5 TLE3 SLC10A3 UBAC1 EXOC3 CENPB AMDHD2 GPR35
ANKH KLF16 TPST2 SEMA6B ID1 SCAMP4 CEMP1 SLC66A1 SAMD1 RNF166 GPX1 CHST13 MIER2 SLC16A3 ABHD16B PMPCA MELTF CLTA TATDN2 TLR12P BRI3 LGI2 RENBP TMEM37 MBD3
RABL6 KLHL26 TESK1 ATOSB UNC5B SRA1 CALHM2 UBL4A DTX1 CARD19 SDS SLC36A1 DNAJC5 GAL3ST4 UAP1L1 PLEC ITGB5 VPS18 CTBP1 CUEDC1 ST3GAL6 GATD1 C1orf216 USF2 OR2AT1P
COPRS C8orf58 MYLK2 GGA1 PLCB3 HTRA1 CMTM3 SGTA PABPN1 HAVCR2 RP11-178C3.1 RIN3 CRTC1 CNTROB RASA3 RGS10 ZNF629 MERTK HTR2B IFFO1 RAB3IL1 CCDC106 PNMA6A RAB7B ZNF703
TSPAN4 VPS37B FABP5 ADORA3 PROC RTL5 AHDC1 PAQR4 RNPEPL1 TMEM250 KIAA2013 MBD4 KLHL41 DPP7 GAS2L1 EVA1B ASIP FKBP8 ZNF579 ACOT11 COL23A1 C5AR1 RPSAP22 RGS12 ADAT3
IGSF22 KCNAB2 NPC2 ZFYVE19 IFI30 ENTR1 ULK3 WIPI2 CD180 NOTUM RP3-369A17.2 ZNF668 MAP7D1 TOLLIP RIPOR1 RGL2 DDAH2 FCGRT ZNF865 ANKDD1A STARD3 PRXL2B FAM3A AC008746.10 GPR68
PTDSS2 AP2S1 PDXK LGMN STUB1 CEBPA ABLIM2 RPS19BP1 PGAP3 ATP6V0C CAMK1 SORBS3 APMAP FHOD1 RALA MATK FUCA1 MCRIP2 SPI1 MAFB RFNG MXD4 HRAS SFXN3 FAT2
TMEM89 DOK1 PLEKHJ1 KIAA0930 CHKA FAM50A TPRG1L GRAMD4 NISCH BBLN SLC67A1-AS PTOV1 GABARAP VKORC1 UBE2M SLC8B1 ARRDC2 RNF187 TMUB1 PLEK2 RAB4A NFKBID ADAP2 HMOX1 ABCD4
TIPE1 ZNF706 PPAN RP11-295K3.1 COMMD4 BLMH SH3BP1 KLHL22 GRN FNDC10 CCDC92 ZBTB4 DAGLB GUK1 RNASET2 ZNF358 ASPSCR1 TXNRD3 HCFC1R1 TMEM259 ATP6V0A1 RP9P CD63 SIRT2 INKA2
ZNF428 TREM2 CTDSP1 NELFB CCDC107 SLC7A8 RP3-336K20__B.2 CFAP410 BAD EMC10 NCF4 MIB2 CLTB BLOC1S2 CLN6 RASA4 LYSET GLMP TMEM265 SNAPC2 RASA4B HM13 KIFC3 LAPTM5 FAM156B
